# ASCL2 (achaete-scute family bHLH transcription factor 2) (part 1 of 4)

Organism: Homo sapiens
Source: GTRD 20.06
Method: at least one ChIP-seq meta-cluster of the factor in the promoter, -1000 to +100 bp from the transcription start site

Bound genes (10173):
A2M-AS1, A2ML1, AAAS, AAGAB, AAK1, AAMDC, AAR2, AARS2, AARSD1, AASDH, AASDHPPT, ABCA11P, ABCA15P, ABCA5, ABCA7, ABCB10, ABCB4, ABCB7, ABCB8, ABCB9, ABCC10, ABCC3, ABCC4, ABCC5-AS1, ABCC8,
ABCD2, ABCD3, ABCD4, ABCE1, ABCF1, ABCF2, ABCG1, ABCG2, ABHD1, ABHD10, ABHD11, ABHD12, ABHD13, ABHD14A, ABHD14A-ACY1, ABHD14B, ABHD15, ABHD16A, ABHD17B, ABHD17C, ABHD18, ABHD2, ABHD3, ABHD4, ABHD5,
ABI1, ABITRAM, ABL1, ABLIM1, ABR, ABRACL, ABT1, AC001226.1, AC002456.1, AC002470.1, AC002511.1, AC003988.1, AC004053.1, AC004771.4, AC004803.1, AC004870.4, AC004895.1, AC005280.1, AC005288.1, AC005332.4, AC005342.1, AC005482.1, AC005540.1, AC005549.1, AC005614.1,
AC005618.1, AC005625.1, AC005696.1, AC005779.2, AC005828.4, AC005908.2, AC005920.1, AC005921.2, AC005999.1, AC006115.1, AC006116.9, AC006213.2, AC006238.1, AC006504.7, AC006947.1, AC007029.1, AC007249.1, AC007250.1, AC007731.3, AC007881.3, AC008083.3, AC008115.1, AC008269.2, AC008440.3, AC008443.4,
AC008522.1, AC008543.5, AC008572.1, AC008686.1, AC008735.2, AC008738.1, AC008764.5, AC008764.6, AC008897.2, AC009088.3, AC009126.1, AC009229.2, AC009403.2, AC009478.1, AC009495.3, AC009522.1, AC009686.1, AC009812.1, AC009961.1, AC010198.1, AC010201.2, AC010205.1, AC010273.3, AC010280.1, AC010319.3,
AC010327.5, AC010504.1, AC010632.1, AC010761.2, AC010761.5, AC010761.6, AC011445.2, AC011466.1, AC011468.5, AC011731.1, AC011815.1, AC012313.7, AC012313.9, AC012358.3, AC012360.2, AC012442.2, AC012615.1, AC013394.1, AC013565.3, AC015468.3, AC015712.1, AC015726.1, AC015795.1, AC015802.4, AC015802.5,
AC015819.2, AC015849.2, AC015908.4, AC015912.3, AC016027.1, AC016257.1, AC016405.2, AC016526.4, AC016738.1, AC016773.1, AC016876.3, AC017083.1, AC018521.2, AC018521.3, AC018521.7, AC018553.2, AC018653.3, AC018690.1, AC019131.1, AC019254.1, AC020891.1, AC020910.5, AC020922.4, AC020978.4, AC022113.1,
AC022154.1, AC022364.1, AC022509.4, AC022916.1, AC023310.4, AC023389.1, AC023509.3, AC023790.2, AC024267.6, AC024575.1, AC025162.2, AC025265.2, AC025271.3, AC025442.1, AC025766.1, AC026191.1, AC026202.2, AC026202.3, AC026691.1, AC027601.3, AC027644.3, AC027682.4, AC027801.1, AC034102.3, AC040914.1,
AC048341.2, AC048383.1, AC051619.8, AC055717.2, AC067930.1, AC068025.1, AC068205.2, AC068295.1, AC068389.1, AC068389.2, AC068473.5, AC068790.6, AC068790.7, AC068831.6, AC069185.1, AC069213.1, AC073263.2, AC073314.1, AC073323.1, AC073389.1, AC073508.3, AC073842.2, AC074032.1, AC074044.1, AC074194.1,
AC076968.1, AC078828.1, AC078929.1, AC079305.1, AC079336.1, AC079384.1, AC079414.3, AC080013.5, AC083843.2, AC083880.1, AC084018.1, AC084082.1, AC084809.1, AC087289.2, AC087392.5, AC087620.1, AC087623.1, AC090115.1, AC090527.3, AC090587.2, AC090844.2, AC091180.3, AC091271.1, AC091564.2, AC091965.1,
AC092295.1, AC092674.1, AC092944.1, AC093249.2, AC093496.1, AC093503.1, AC093904.1, AC096586.1, AC096649.1, AC096920.1, AC097358.2, AC097641.2, AC098614.1, AC098850.2, AC099066.1, AC099343.2, AC099509.2, AC100778.3, AC100810.3, AC100835.1, AC103591.3, AC103724.3, AC103952.1, AC104187.1, AC104564.4,
AC104653.2, AC104662.2, AC104984.2, AC105046.1, AC105935.1, AC106028.2, AC107241.1, AC107373.2, AC108002.1, AC108134.2, AC108863.2, AC110285.5, AC110285.6, AC110769.2, AC112219.2, AC112220.2, AC113398.2, AC114488.3, AC114803.1, AC114956.1, AC114956.3, AC116312.1, AC118553.1, AC118754.2, AC118755.2,
AC119427.1, AC120024.1, AC121757.1, AC124067.4, AC124944.1, AC125494.1, AC125603.1, AC125603.3, AC127002.2, AC128687.2, AC128709.1, AC129510.1, AC131212.1, AC132872.1, AC134043.2, AC134349.1, AC134772.1, AC135048.3, AC135178.4, AC135279.4, AC135388.1, AC137590.2, AC137630.3, AC138207.4, AC139530.1,
AC142472.1, AC144836.1, AC145207.2, AC145285.3, AC234778.2, AC242426.2, AC242426.3, AC243571.2, AC243585.2, AC243960.3, AC244250.1, AC245014.3, AC245052.1, ACAA1, ACAA2, ACACA, ACAD10, ACAD11, ACAD8, ACAD9, ACADL, ACADS, ACADSB, ACAP2, ACAT1,
ACBD3, ACBD4, ACBD5, ACCS, ACHE, ACIN1, ACKR2, ACKR3, ACKR5, ACO2, ACOT13, ACOT7, ACOT8, ACOT9, ACOX1, ACOX3, ACOXL, ACP2, ACP3, ACP6, ACSL1, ACSL3, ACSS1, ACSS2, ACSS3,
ACTA2-AS1, ACTG1P25, ACTL6A, ACTMAP, ACTN1, ACTN3, ACTN4, ACTR10, ACTR2, ACTR3, ACTR3B, ACTR3C, ACTR6, ACTR8, ACY1, ACYP2, AD000671.3, ADA, ADAM10, ADAM11, ADAM15, ADAM17, ADAM22, ADAM9, ADAMTS17,
ADAMTS3, ADAMTS5, ADAMTS6, ADAMTS7P4, ADAMTSL1, ADAP2, ADAR, ADARB1, ADARB2, ADAT2, ADAT3, ADD2, ADGRA3, ADGRB3, ADGRF3, ADGRG1, ADGRG6, ADGRG7, ADGRL1-AS1, ADGRL2, ADGRV1, ADH1C, ADH5, ADH7, ADHFE1,
ADI1, ADIPOQ, ADIPOR2, ADIRF, ADK, ADNP, ADPGK, ADPRH, ADPRM, ADPRS, ADRB1, ADRM1, ADSL, ADSS1, ADSS2, AEBP2, AF015720.1, AF106564.1, AF127936.1, AF129075.2, AF129408.1, AF213884.3, AFF1, AFF4, AFG1L,
AFG2A, AFG2B, AFG3L2, AFTPH, AGAP1-IT1, AGAP2-AS1, AGAP3, AGBL5, AGBL5-AS1, AGFG1, AGGF1, AGK, AGK-DT, AGL, AGO3, AGO4, AGPAT4-IT1, AGPAT5, AGR2, AGXT, AHCTF1, AHCY, AHCYL1, AHCYL2, AHSA1,
AHSA2P, AIDA, AIF1L, AIFM1, AIG1, AIMP1, AIMP2, AIP, AIPL1, AIRIM, AJ009632.2, AJ239318.1, AJUBA, AK1, AK6, AK7, AKAP1, AKAP10, AKAP13, AKAP2, AKAP3, AKAP6, AKAP7, AKAP8, AKAP8L,
AKAP9, AKIRIN2, AKR1A1, AKR1B1, AKR1D1, AKT1S1, AKT2, AL008718.2, AL008721.2, AL009181.1, AL020996.1, AL021578.1, AL021878.2, AL023803.3, AL031274.1, AL031432.3, AL031665.2, AL033528.2, AL034428.1, AL034548.1, AL035420.3, AL049780.2, AL049794.2, AL049796.1, AL049812.2,
AL080276.2, AL109614.1, AL109811.4, AL117379.1, AL118558.3, AL121672.1, AL122010.1, AL132712.1, AL132857.1, AL133346.1, AL133396.2, AL133410.1, AL133551.1, AL135902.2, AL136115.1, AL136181.1, AL136301.1, AL137784.2, AL137856.1, AL138760.1, AL138831.2, AL138899.1, AL139035.1, AL139099.1, AL139241.1,
AL139412.1, AL139424.1, AL157400.5, AL157813.1, AL157938.2, AL158835.2, AL160291.1, AL160313.1, AL161421.1, AL161729.2, AL161756.1, AL161782.1, AL161937.1, AL161938.1, AL162258.2, AL162311.3, AL162412.1, AL162497.1, AL162713.1, AL353600.1, AL353708.1, AL353708.3, AL353771.1, AL354707.1, AL354919.2,
AL355001.2, AL355472.2, AL355870.1, AL355974.1, AL356310.1, AL356488.2, AL356859.1, AL357078.1, AL357673.2, AL358790.1, AL359258.2, AL359397.1, AL359878.1, AL360012.1, AL360268.2, AL365203.2, AL365356.4, AL365436.2, AL390195.1, AL392046.1, AL442128.2, AL445309.1, AL445490.1, AL445645.1, AL449266.1,
AL449423.1, AL451085.1, AL512288.1, AL512506.1, AL512598.1, AL512604.3, AL512625.2, AL512652.1, AL513211.1, AL513320.1, AL513523.3, AL589990.1, AL590068.1, AL590302.1, AL590787.1, AL591222.1, AL592295.4, AL596094.1, AL627171.1, AL645465.1, AL645608.1, AL691403.2, AL691432.2, AL691482.3, AL731533.1,
AL731577.2, AL732314.6, AL807752.2, ALAD, ALB, ALCAM, ALDH1A1, ALDH1A2, ALDH1A3, ALDH3A2, ALDH3B2, ALDH4A1, ALDH6A1, ALDH7A1, ALG10, ALG10B, ALG11, ALG14, ALG1L1P, ALG2, ALG3, ALG5, ALG8, ALG9, ALKBH1,
ALKBH2, ALKBH3, ALKBH4, ALKBH5, ALKBH8, ALOX15P2, ALPK1, ALPL, ALS2, AMACR, AMBRA1, AMD1, AMDHD1, AMDHD2, AMER1, AMER3, AMIGO2, AMN1, AMN1-AS1, AMOTL1, AMOTL2, AMPD3, AMZ1, ANAPC1, ANAPC10,
ANAPC13, ANAPC15, ANAPC16, ANAPC2, ANAPC5, ANAPC7, ANGEL1, ANGEL2, ANGPTL4, ANK3, ANKAR, ANKFY1, ANKHD1, ANKHD1-DT, ANKHD1-EIF4EBP3, ANKIB1, ANKLE2, ANKMY1, ANKMY2, ANKRA2, ANKRD10, ANKRD12, ANKRD13A, ANKRD13B, ANKRD13C,
ANKRD13C-DT, ANKRD13D, ANKRD17, ANKRD17-DT, ANKRD20A8P, ANKRD22, ANKRD23, ANKRD24, ANKRD26P4, ANKRD27, ANKRD28, ANKRD29, ANKRD34A, ANKRD34C-AS1, ANKRD36, ANKRD36C, ANKRD37, ANKRD39, ANKRD40, ANKRD40CL, ANKRD42, ANKRD42-DT, ANKRD46, ANKRD49, ANKRD54,
ANKRD55-AS1, ANKRD62, ANKS1B, ANKZF1, ANO10, ANO4, ANO6, ANO7, ANO8, ANP32A, ANP32E, ANTXR2, ANXA1, ANXA10, ANXA11, ANXA2, ANXA2R, ANXA4, ANXA6, AOC2, AOPEP, AOX1, AP000347.2, AP000769.2, AP000821.1,
AP000894.4, AP000936.1, AP000944.1, AP001025.1, AP001062.2, AP001063.1, AP001107.2, AP001107.3, AP001107.5, AP001160.3, AP001172.2, AP001178.1, AP001267.1, AP001269.4, AP001412.1, AP001432.1, AP001625.2, AP002360.2, AP002478.2, AP002892.2, AP002893.1, AP003064.1, AP003064.2, AP003068.1, AP003068.3,
AP003119.1, AP003306.1, AP003419.2, AP003419.3, AP003501.1, AP003718.1, AP003774.1, AP005329.3, AP006259.1, AP1AR, AP1G1, AP1G2, AP1M1, AP1S2, AP1S3, AP2A1, AP2B1, AP2M1, AP2S1, AP3B1, AP3M1, AP3M2, AP3S1, AP3S2, AP4B1,
AP4E1, AP4M1, AP4S1, AP5M1, AP5Z1, APAF1, APBA1, APBA2, APBB2, APBB3, APEH, APELA, APEX1, APH1A, APH1B, API5, APLF, APLP2, APMAP, APOF, APOL2, APOL3, APOL6, APOM, APOO,
APOOL, APP, APP-DT, APPBP2, APPL1, APTR, APTX, AQP5, AQP5-AS1, AQR, AR, ARAF, ARAP1, ARAP2, ARAP2-AS1, ARAP3, ARB2A, ARCN1, AREL1, ARF3, ARF4, ARF6, ARFGAP1, ARFGAP3, ARFGEF1,
ARFGEF2, ARFIP1, ARFIP2, ARFRP1, ARG2, ARGLU1, ARHGAP1, ARHGAP10, ARHGAP11A, ARHGAP11B-DT, ARHGAP12, ARHGAP18, ARHGAP24, ARHGAP26, ARHGAP27, ARHGAP29, ARHGAP29-AS1, ARHGAP31-AS1, ARHGAP32, ARHGAP4, ARHGAP42, ARHGAP5, ARHGDIA, ARHGDIB, ARHGEF1,
ARHGEF12, ARHGEF17, ARHGEF26, ARHGEF26-AS1, ARHGEF37, ARHGEF38, ARHGEF7, ARHGEF7-AS2, ARHGEF9, ARID1A, ARID1B, ARID2, ARID3B, ARID4A, ARID4B, ARID5B, ARIH1, ARIH2, ARK2C, ARK2N, ARL13B, ARL14EP, ARL14EPP1, ARL15, ARL16,
ARL2, ARL2-SNX15, ARL4A, ARL5A, ARL5B, ARL6, ARL6IP1, ARL6IP4, ARL6IP5, ARL6IP6, ARL8B, ARLN, ARLNC1, ARMC1, ARMC10, ARMC2, ARMC6, ARMC8, ARMC9, ARMH1, ARMH3, ARMH4, ARNT, ARNT2, ARNT2-DT,
ARPC1A, ARPC1B, ARPC2, ARPC3, ARPC4, ARPC4-TTLL3, ARPC5, ARPC5L, ARPP19, ARRDC1, ARRDC1-AS1, ARRDC2, ARRDC3, ARRDC3-AS1, ARSD, ARSK, ARTN, ARV1, ASAH2B, ASAP1, ASB13, ASB16-AS1, ASB6, ASB7, ASB8,
ASB9, ASCC1, ASCC2, ASCC3, ASF1A, ASF1B, ASH1L, ASH2L, ASIC1, ASIC2, ASL, ASNS, ASNSD1, ASPH, ASPHD1, ASPSCR1, ASTE1, ASXL1, ASXL2, ATAD1, ATAD2, ATAD2B, ATAD3A, ATAD3B, ATAD5,
ATAT1, ATF1, ATF2, ATF3, ATF4, ATF6, ATF6-DT, ATF7, ATF7-NPFF, ATF7IP, ATG101, ATG12, ATG2A, ATG3, ATG4B, ATG4C, ATG5, ATG7, ATG9A, ATL1, ATL2, ATM, ATMIN, ATN1, ATOSA,
ATOX1, ATP10A, ATP10D, ATP11C, ATP13A2, ATP13A4, ATP1A1-AS1, ATP1B3, ATP23, ATP2A2, ATP2B1, ATP2B1-AS1, ATP2B4, ATP2C1, ATP2C2, ATP5F1A, ATP5F1B, ATP5F1C, ATP5F1D, ATP5F1E, ATP5IF1, ATP5MC1, ATP5MC2, ATP5ME, ATP5MF,
ATP5MF-PTCD1, ATP5MG, ATP5MJ, ATP5MK, ATP5PB, ATP5PF, ATP5PO, ATP6AP2, ATP6V0CP3, ATP6V0D1, ATP6V0E2, ATP6V0E2-AS1, ATP6V1C1, ATP6V1C2, ATP6V1D, ATP6V1E1, ATP6V1G1, ATP6V1G2, ATP6V1G2-DDX39B, ATP6V1H, ATP7A, ATP7B, ATP8A1, ATP8A2P2, ATP8B1,
ATP8B1-AS1, ATP8B4, ATP9A, ATPAF1, ATPAF2, ATPSCKMT, ATR, ATRAID, ATRN, ATRX, ATXN1L, ATXN2, ATXN2L, ATXN7L1, ATXN7L3B, AUNIP, AUP1, AURKA, AURKAIP1, AVL9, AVPI1, AVPR1B, AVPR1B-DT, AXDND1, AZI2,
AZIN1, B2M, B3GALNT1, B3GALNT2, B3GALT4, B3GALT6, B3GALT9, B3GAT1, B3GAT3, B3GLCT, B3GNT4, B4GALT4, B4GALT5, B4GAT1, B4GAT1-DT, B9D1, B9D2, BABAM1, BABAM2, BACH2, BAD, BAG1, BAG4, BAG5, BAG6,
BAIAP2, BAIAP2L2, BAK1, BANF1, BANK1, BAP1, BATF, BAZ1A, BAZ1A-AS1, BAZ1B, BAZ2A, BAZ2B, BBIP1, BBOF1, BBS1, BBS10, BBS4, BBS5, BBS9, BBX, BCAM, BCAR3, BCAS1, BCAS3, BCAT2,
BCCIP, BCDIN3D, BCDIN3D-AS1, BCHE, BCKDHA, BCKDHB, BCL10, BCL11A, BCL2, BCL2L1, BCL2L11, BCL2L12, BCL2L13, BCL2L14, BCL3, BCL6, BCL7A, BCLAF1, BCO1, BCORL1, BDKRB1, BDKRB2, BDP1, BECN1, BET1,
BFSP1, BHLHE40-AS1, BICC1, BICD1, BICD2, BICRA, BICRA-AS2, BIRC2, BIRC3, BIRC5, BIRC6, BIRC7, BIVM, BKGD, BLCAP, BLM, BLMH, BLNK, BLOC1S1, BLOC1S3, BLOC1S4, BLOC1S6, BLTP1, BLTP3A, BLTP3B,
BLTP3B-DT, BLVRA, BLVRB, BLZF1, BMF, BMI1, BMP2K, BMP2K-DT, BMPR1A, BMPR1B, BMPR2, BMS1, BMS1P1, BMS1P4, BMS1P4-AGAP5, BNC2-AS1, BNIP1, BOD1, BOD1L1, BOLA1, BORCS5, BORCS7, BORCS8, BPGM, BPNT1,
BPNT2, BPTF, BRAF, BRAP, BRCA1, BRCA2, BRD10, BRD3OS, BRD8, BRF2, BRI3, BRI3BP, BRINP2, BRINP3, BRINP3-DT, BRIP1, BRIX1, BRK1, BRMS1, BRMS1L, BROX, BRPF1, BRPF3, BRSK1, BRWD3,
BSCL2, BSDC1, BSG, BSN, BTAF1, BTBD1, BTBD10, BTBD18, BTBD8, BTBD9, BTD, BTF3, BTF3L4, BTG1, BTK, BTN2A2, BTN3A1, BTN3A2, BTN3A3, BTNL12P, BTNL9, BUB1, BUB1B, BUB3, BUD13,
BUD13-DT, BUD23, BUD31, BX284668.6, BX323046.1, BYSL, BZW2, C10orf88, C10orf95-AS1, C11orf52, C11orf65, C11orf68, C11orf71, C11orf91, C12orf43, C12orf57, C12orf60, C12orf76, C14orf119, C14orf93, C15orf40, C15orf61, C17orf75, C18orf32, C18orf54,
C19orf25, C19orf44, C19orf47, C19orf48P, C19orf53, C19orf81, C1D, C1GALT1, C1orf105, C1orf116, C1orf174, C1orf21, C1orf216, C1orf52, C1orf53, C1orf56, C1orf74, C1QBP, C1QL4, C1QTNF1, C1QTNF6, C1RL, C1S, C2, C21orf91,
C22orf23, C22orf39, C22orf46P, C2CD2, C2CD3, C2CD5, C2orf42, C2orf69, C3orf38, C4orf33, C4orf36, C4orf46, C4orf51, C5AR1, C5orf15, C5orf22, C5orf24, C5orf34, C5orf47, C5orf63, C6orf120, C6orf47, C6orf58, C6orf62, C6orf89,
C7orf25, C8orf34, C8orf44, C8orf76, C9orf152, C9orf43, C9orf72, C9orf78, C9orf85, CA12, CA13, CA5BP1, CA8, CAAP1, CAB39, CAB39L, CABP4, CACNA1D, CACNA2D4, CACNB3, CACTIN, CACYBP, CADM1, CADPS, CALCOCO2,
CALD1, CALHM4, CALM1, CALM2, CALM3, CALML4, CALR3, CALU, CAMK1, CAMK2D, CAMKK1, CAMKMT, CAMLG, CAMSAP2, CANT1, CANX, CAP1, CAPN10, CAPN2, CAPN7, CAPNS1, CAPRIN1, CAPRIN2, CAPS2, CAPZA1,
CAPZA2, CAPZB, CARD10, CARD14, CARD8, CARD8-AS1, CARF, CARNMT1, CARS1, CARS2, CASC2, CASC3, CASD1, CASP3, CASP7, CASP8, CASP8AP2, CASP9, CAST, CASTOR3P, CATIP, CATSPER2P1, CATSPERE, CATSPERG, CBFA2T2,
CBLL1, CBLL1-AS1, CBR1, CBR3, CBR3-AS1, CBX1, CBX3, CBX5, CBX7, CBX8, CC2D2A, CCAR1, CCAR2, CCDC102B, CCDC110, CCDC117, CCDC12, CCDC121, CCDC124, CCDC125, CCDC134, CCDC137, CCDC138, CCDC14, CCDC142,
CCDC146, CCDC149, CCDC15, CCDC157, CCDC159, CCDC163, CCDC169, CCDC169-SOHLH2, CCDC171, CCDC174, CCDC183, CCDC184, CCDC186, CCDC191, CCDC24, CCDC25, CCDC28A, CCDC28A-AS1, CCDC34, CCDC38, CCDC43, CCDC47, CCDC50, CCDC51, CCDC57,
CCDC59, CCDC6, CCDC66, CCDC7, CCDC77, CCDC82, CCDC83, CCDC85C, CCDC86, CCDC87, CCDC88B, CCDC88C, CCDC9, CCDC90B, CCDC91, CCDC92B, CCDC93, CCDC97, CCDC9B, CCDST, CCM2, CCN3, CCN5, CCNA2, CCNB1,
CCNB1IP1, CCNC, CCND1, CCND2, CCND3, CCNE2, CCNG1, CCNG2, CCNH, CCNI, CCNJL, CCNK, CCNL1, CCNL2, CCNO, CCNO-DT, CCNT1, CCNT2, CCNY, CCNYL1, CCP110, CCPG1, CCR5, CCS, CCSAP,
CCSER1, CCSER2, CCT2, CCT3, CCT4, CCT5, CCT6A, CCT6B, CCT6P1, CCT7, CCT8, CCZ1P1, CD163L1, CD27-AS1, CD274, CD276, CD2AP, CD2BP2, CD46, CD59, CD81, CDADC1, CDC123, CDC14A, CDC23,
CDC25A, CDC25B, CDC25C, CDC26, CDC27, CDC37, CDC37L1, CDC37L1-DT, CDC40, CDC42, CDC42BPG, CDC42EP3, CDC42EP4, CDC42SE1, CDC42SE2, CDC45, CDC5L, CDC73, CDCA2, CDCA3, CDCA5, CDCA7L, CDCA8, CDCP1, CDH13-AS2,
CDH20, CDH26, CDHR3, CDIPT, CDIPTOSP, CDK1, CDK11A, CDK11B, CDK12, CDK13, CDK14, CDK17, CDK19, CDK2, CDK20, CDK3, CDK4, CDK5R1, CDK5RAP1, CDK5RAP2, CDK5RAP3, CDK7, CDK8, CDK9, CDKAL1,
CDKL1, CDKL2, CDKL3, CDKL4, CDKN1A, CDKN1B, CDKN2A, CDKN2AIP, CDKN2B, CDKN2B-AS1, CDKN2C, CDKN3, CDON, CDS1, CDS2, CEACAM16-AS1, CEBPB-AS1, CEBPG, CEBPZ, CEBPZOS, CELF4, CELF6, CENATAC, CENPA, CENPB,
CENPC, CENPE, CENPH, CENPK, CENPL, CENPO, CENPP, CENPQ, CENPS, CENPS-CORT, CENPT, CENPU, CENPW, CEP104, CEP120, CEP128, CEP135, CEP162, CEP170, CEP192, CEP250, CEP290, CEP295, CEP350, CEP41,
CEP43, CEP44, CEP57, CEP63, CEP68, CEP76, CEP78, CEP83, CEP83-DT, CEP89, CEP95, CEP97, CEPT1, CERS4, CERS5, CERS6-AS1, CERT1, CES2, CETN3, CETN3-AS1, CFAP20, CFAP20DC, CFAP210, CFAP251, CFAP276,
CFAP298, CFAP298-TCP10L, CFAP300, CFAP410, CFAP418, CFAP43, CFAP45, CFAP54, CFAP57, CFAP58, CFAP58-DT, CFAP61, CFAP65, CFAP68, CFAP69, CFAP90, CFAP91, CFAP96, CFDP1, CFL1, CFL1P1, CFL2, CFLAR, CGGBP1, CGREF1,
CGRRF1, CHAC2, CHAF1B, CHCHD1, CHCHD2, CHCHD3, CHCHD5, CHD1, CHD1L, CHD2, CHD3, CHD6, CHD8, CHEK1, CHERP, CHFR, CHGB, CHIC1, CHIC2, CHKA, CHLSN, CHM, CHMP1B, CHMP2A, CHMP2B,
CHMP4A, CHMP4B, CHMP4C, CHMP5, CHN1, CHN2, CHP1, CHPF2, CHPT1, CHRAC1, CHRM1-AS1, CHRNB2, CHST12, CHSY1, CHTOP, CHUK, CHURC1, CHURC1-FNTB, CIAO1, CIAO2A, CIAO2B, CIAO3, CIART, CIBAR1-DT, CIC,
CIDECP1, CILK1, CIMIP6, CINP, CIP2A, CIPC, CIRSR, CISD1, CISD2, CIT, CITED1, CITED2, CITED4, CKAP2, CKAP5, CKB, CKMT2-AS1, CKS1B, CKS2, CLASP1, CLASRP, CLCC1, CLCF1, CLCN3, CLDN3,
CLDN4, CLDN7, CLDN8, CLEC16A, CLHC1, CLIC1, CLINT1, CLIP1, CLK1, CLK2, CLK3, CLK4, CLN5, CLN6, CLN8, CLN8-AS1, CLNK, CLNS1A, CLOCK, CLP1, CLPB, CLPX, CLSTN3, CLTA, CLTC,
CLUH, CLUL1, CLVS1, CMAHP, CMBL, CMC1, CMPK1, CMPK2, CMTM3, CMTM7, CMTR1, CMTR2, CNBD2, CNDP2, CNEP1R1, CNIH1, CNIH2, CNIH3, CNIH4, CNKSR3, CNNM3, CNNM4, CNOT10, CNOT11, CNOT12,
CNOT2, CNOT3, CNOT4, CNOT6, CNOT7, CNOT8, CNOT9, CNP, CNPPD1, CNPY2, CNST, CNTD1, CNTLN, CNTNAP2, CNTRL, COA1, COA3, COA4, COA5, COA6, COA7, COA8, COASY, COBLL1, COG1,
COG2, COG3, COG5, COG6, COG7, COG8, COIL, COL16A1, COL18A1, COL4A2, COL4A4, COL6A4P1, COLGALT1, COMMD1, COMMD10, COMMD2, COMMD3, COMMD4, COMMD5, COMMD6, COMMD7, COMMD8, COMMD9, COMT, COP1,
COPA, COPB1, COPB2, COPB2-DT, COPE, COPG1, COPRS, COPS2, COPS3, COPS4, COPS5, COPS6, COPS7A, COPS7B, COPS8, COPS8-DT, COPZ1, COQ10B, COQ2, COQ3, COQ4, COQ5, COQ6, COQ7, COQ7-DT,
COQ8A, COQ8B, CORO1B, CORO1C, CORO2A, CORO2B, CORO6, CORO7, COSMOC, COX10, COX10-DT, COX11, COX14, COX15, COX16, COX17, COX18, COX19, COX20, COX5A, COX5B, COX6A1, COX6B1, COX6C, COX7A2,
COX7A2L, COX7B, COX7C, COX8A, COXFA4, COXFA4L2, COXFA4L3, CPAP, CPB2-AS1, CPD, CPE, CPEB1, CPEB3, CPEB4, CPLANE2, CPNE1, CPNE3, CPOX, CPQ, CPS1, CPSF2, CPSF3, CPSF4, CPSF7, CPT2,
CPVL, CRACDL, CRADD, CRAT, CRBN, CRCP, CREB1, CREB3, CREB3L2, CREB3L4, CREB5, CREBL2, CREBZF, CRELD1, CREM, CRIP2, CRISP3, CRISPLD1, CRKL, CRLF3, CRLS1, CRNKL1, CROCCP2, CRTAM, CRTC1,
CRTC2, CRTC3-AS1, CRY1, CRY2, CRYBB2, CRYBB2P1, CRYBG1, CRYBG2, CRYGEP, CRYL1, CRYZ, CRYZL1, CS, CSAD, CSDE1, CSE1L, CSE1L-DT, CSGALNACT1, CSGALNACT2, CSGALNACT2-DT, CSNK1A1, CSNK1A1L, CSNK1E, CSNK1G1, CSNK1G2,
CSNK1G3, CSNK2A1, CSNK2B, CSPP1, CSRNP2, CSRNP3, CST9, CSTF1, CSTF2T, CSTF3, CSTF3-DT, CSTPP1, CT75, CTBP2, CTDP1, CTDP1-DT, CTDSP1, CTDSPL2, CTH, CTNNA1, CTNNA1-AS1, CTNNAL1, CTNNB1, CTNNBIP1, CTNNBL1,
CTNND1, CTNND2, CTNS, CTR9, CTSB, CTSF, CTSH, CTSO, CTU1, CTXND1, CUEDC1, CUEDC2, CUL2, CUL3, CUL4A, CUL5, CUL7, CUL9, CUTA, CUTC, CUZD1, CWC15, CWC22, CWC25, CWC27,
CWF19L1, CWF19L2, CWH43, CXADR, CXCL11, CXCL8, CXXC1, CXXC4, CYB561A3, CYB561D1, CYB561D2, CYB5A, CYB5B, CYB5D1, CYB5D2, CYB5R4, CYB5R5, CYBC1, CYGB, CYP1B1, CYP20A1, CYP27A1, CYP2J2, CYP2R1, CYP2U1,
CYP2W1, CYP39A1, CYP4B1, CYP4F12, CYP4F8, CYP4V2, CYP51A1, CYP51A1-AS1, CYREN, CYRIB, CYSRT1, CYTH1, CYTH4, CYTIP, CZIB, CZIB-DT, DAAM1, DAB1, DAB1-AS1, DAB2, DAB2IP, DACH1, DAD1, DAG1, DAGLB,
DALRD3, DAP-DT, DAP3, DAPK2, DARS1, DARS1-AS1, DARS2, DAXX, DAZAP1, DAZAP2, DBF4, DBF4B, DBI, DBNL, DBP, DBR1, DBT, DCAF1, DCAF11, DCAF12, DCAF13, DCAF17, DCAF5, DCAF6, DCAF7,
DCAF8, DCAKD, DCBLD1, DCDC1, DCDC2, DCLRE1A, DCLRE1B, DCLRE1C, DCP1A, DCP1B, DCPH1, DCTD, DCTN1, DCTN2, DCTN3, DCTN4, DCTN5, DCTN6, DCTN6-DT, DCUN1D4, DCUN1D5, DDA1, DDAH1, DDB2, DDHD2,
DDI2, DDIAS, DDIT3, DDIT4, DDIT4-AS1, DDOST, DDR1, DDX1, DDX10, DDX17, DDX18, DDX19A, DDX19A-DT, DDX19B, DDX20, DDX21, DDX23, DDX24, DDX25, DDX27, DDX31, DDX39A, DDX41, DDX42, DDX46,
DDX47, DDX49, DDX5, DDX50, DDX51, DDX52, DDX55, DDX56, DDX60, DDX60L, DECR1, DEDD, DEF6, DEFB132, DEGS1, DEGS2, DELE1, DENND1B, DENND2B, DENND3, DENND4A, DENND4B, DENND4C, DENND5A, DENND5B,
DENND5B-AS1, DENND6A-DT, DENR, DEPDC1-AS1, DEPDC1B, DEPDC4, DEPP1, DEPTOR, DERA, DERL1, DERL2, DESI2, DET1, DFFA, DFFB, DGCR8, DGKA, DGKE, DGKI, DGUOK, DHDDS, DHDH, DHFR2, DHODH, DHPS,
DHRS1, DHRS11, DHRS13, DHRS3, DHRS4-AS1, DHRS7, DHTKD1, DHX15, DHX16, DHX29, DHX30, DHX35, DHX36, DHX37, DHX38, DHX40, DHX57, DHX8, DHX9, DIABLO, DIAPH1, DIAPH3, DIDO1, DIMT1, DIP2B,
DIP2C, DIP2C-AS1, DIPK2A, DIRAS2, DIS3L, DIS3L-AS1, DIS3L2, DISC1, DISP1, DIXDC1, DLAT, DLEU2, DLG1, DLG2, DLG5, DLGAP4, DLGAP5, DLL1, DLST, DLX1, DLX3, DLX5, DLX6, DMAC2, DMAC2L,
DMAP1, DMGDH, DMKN, DMRTC2, DMXL1, DMXL2, DNAAF10, DNAAF19, DNAAF4, DNAAF4-CCPG1, DNAAF5, DNAH12, DNAH14, DNAH2, DNAH5, DNAH7, DNAH8, DNAI1, DNAI4, DNAJA1, DNAJA3, DNAJA4, DNAJB11, DNAJB12, DNAJB14,
DNAJB4, DNAJB5, DNAJB5-DT, DNAJB9, DNAJC1, DNAJC10, DNAJC11, DNAJC12, DNAJC13, DNAJC14, DNAJC16, DNAJC17, DNAJC18, DNAJC19, DNAJC2, DNAJC24, DNAJC25, DNAJC25-GNG10, DNAJC27, DNAJC27-AS1, DNAJC28, DNAJC3, DNAJC3-DT, DNAJC30, DNAJC4,
DNAJC5, DNAJC5B, DNAJC7, DNAJC8, DNAJC9-AS1, DNAL1, DNASE1, DNASE2, DNASE2B, DNLZ, DNM1, DNM1L, DNM2, DNMBP, DNMT1, DNMT3A, DNPEP, DNTTIP1, DNTTIP2, DOCK2, DOCK4, DOCK7, DOCK7-DT, DOCK9, DOLK,
DOLPP1, DONSON, DOP1A, DOP1B, DPAGT1, DPCD, DPF2, DPH1, DPH2, DPH3, DPH5, DPH5-DT, DPH6, DPH6-DT, DPH7, DPM1, DPM2, DPM3, DPP3, DPP8, DPP9, DPY19L2, DPY19L2P4, DPY19L3, DPY19L3-DT,
DPY19L4, DPY30, DPYD, DR1, DRAM1, DRAM2, DRAP1, DRC12, DRC8, DRC9, DRD3, DRG1, DRG2, DROSHA, DSC2, DSCC1, DSE, DSEL, DSEL-AS1, DSN1, DST, DSTN, DSTYK, DTD1, DTD2,
DTL, DTWD1, DTWD2, DTX3L, DUBR, DUS1L, DUS2, DUS4L, DUSP10, DUSP11, DUSP12, DUSP14, DUSP16, DUSP19, DUSP28, DUSP6, DUT, DVL2, DXO, DYM, DYNC1I1, DYNC1I2, DYNC1LI1, DYNC2H1, DYNC2I1,
DYNC2I2, DYNC2LI1, DYNLL1, DYNLRB2, DYNLT2, DYNLT3, DYRK1B, DYRK4, DZANK1, DZIP3, E2F3, E2F6, E2F8, E4F1, EAF1, EAF2, EAPP, EBAG9, EBF1, EBLN3P, EBNA1BP2, EBPL, ECD, ECE1, ECE2,
ECH1, ECHDC1, ECHDC2, ECPAS, ECSIT, ECT2, EDARADD, EDC3, EDEM1, EDEM2, EDEM3, EDN3, EDRF1, EDRF1-DT, EEA1, EED, EEF1A1, EEF1A1P23, EEF1A1P36, EEF1A2, EEF1AKMT2, EEF1B2, EEF1D, EEF1G, EEF2K,
EEFSEC, EEPD1, EFCAB10, EFCAB11, EFCAB13, EFCAB14, EFCAB5, EFCAB7, EFEMP2, EFHB, EFL1, EFNA1, EFNA5, EFR3A, EFTUD2, EGILA, EGLN1, EGLN2, EHBP1, EHBP1L1, EHD1, EHD4, EHF, EHHADH, EHMT1,
EI24, EID1, EID2B, EIF1, EIF1AD, EIF1AY, EIF1B, EIF2A, EIF2AK1, EIF2AK2, EIF2AK3, EIF2AK3-DT, EIF2AK4, EIF2B1, EIF2B2, EIF2B3, EIF2B4, EIF2B5, EIF2D, EIF2S1, EIF2S2, EIF2S3, EIF3A, EIF3B, EIF3D,
EIF3E, EIF3F, EIF3G, EIF3H, EIF3I, EIF3J, EIF3J-DT, EIF3K, EIF3L, EIF3M, EIF4A2, EIF4A3, EIF4B, EIF4E, EIF4E2, EIF4EBP2, EIF4EBP3, EIF4G1, EIF4G2, EIF4H, EIF5, EIF5A2, EIF5B, EIF6, EIPR1,
ELAC2, ELAPOR1, ELAPOR2, ELAVL2, ELF1, ELF2, ELF3, ELF5, ELK2AP, ELK3, ELL, ELMO1, ELMOD2, ELMOD3, ELOA, ELOA-AS1, ELOC, ELOF1, ELOVL1, ELOVL2-AS1, ELOVL6, ELOVL7, ELP1, ELP2, ELP3,
ELP4, ELP6, ELSPBP1, EMB, EMC1, EMC1-AS1, EMC10, EMC3, EMC4, EMC7, EMD, EME1, EME2, EMG1, EMG1-1, EMILIN2, EML2-AS1, EML6, EMSY, EMSY-DT, EN2, EN2-DT, ENAH, ENDOG, ENDOU,
ENDOV, ENO1, ENO1-AS1, ENO2, ENO3, ENOSF1, ENOX1, ENPP3, ENSA, ENSG00000004866, ENSG00000064489, ENSG00000100101, ENSG00000105793, ENSG00000111671, ENSG00000111780, ENSG00000111850, ENSG00000115239, ENSG00000116957, ENSG00000119812, ENSG00000120341, ENSG00000120709, ENSG00000124224, ENSG00000124593, ENSG00000125695, ENSG00000130703,
ENSG00000132204, ENSG00000133808, ENSG00000133961, ENSG00000139323, ENSG00000140650, ENSG00000141858, ENSG00000141979, ENSG00000144455, ENSG00000144785, ENSG00000148362, ENSG00000151327, ENSG00000152926, ENSG00000158169, ENSG00000158747, ENSG00000159216, ENSG00000159239, ENSG00000162840, ENSG00000163156, ENSG00000164053, ENSG00000166272, ENSG00000167774, ENSG00000168746, ENSG00000168852, ENSG00000169093, ENSG00000170919
